Gastric acid secretion
Homo sapiens, miEAA, KEGG mature

microRNAs (1146):
hsa-miR-219b-5p, hsa-miR-363-3p, hsa-let-7a-5p, hsa-miR-19b-3p, hsa-miR-4537, hsa-miR-302d-3p, hsa-miR-4713-5p, hsa-miR-1193, hsa-miR-619-3p, hsa-miR-20b-5p, hsa-miR-181a-5p, hsa-let-7d-5p, hsa-miR-520a-3p, hsa-miR-338-3p, hsa-miR-619-5p, hsa-miR-6079, hsa-miR-520f-3p, hsa-miR-3117-3p, hsa-miR-4525, hsa-miR-4716-5p, hsa-miR-374b-5p, hsa-miR-938, hsa-miR-425-3p, hsa-miR-595, hsa-miR-30c-1-3p,
hsa-miR-3120-3p, hsa-miR-7160-5p, hsa-miR-6516-3p, hsa-miR-4781-3p, hsa-miR-29c-3p, hsa-miR-212-3p, hsa-let-7g-3p, hsa-miR-655-3p, hsa-miR-4775, hsa-miR-519a-5p, hsa-miR-4435, hsa-miR-648, hsa-miR-15b-5p, hsa-miR-24-3p, hsa-miR-1296-3p, hsa-miR-424-5p, hsa-miR-4717-3p, hsa-miR-6755-5p, hsa-miR-651-3p, hsa-miR-1272, hsa-miR-583, hsa-miR-5003-5p, hsa-miR-1226-3p, hsa-miR-4768-5p, hsa-miR-6743-5p,
hsa-miR-664b-3p, hsa-miR-331-3p, hsa-miR-8065, hsa-miR-5579-3p, hsa-miR-5590-5p, hsa-miR-4430, hsa-miR-4760-3p, hsa-miR-5195-5p, hsa-miR-6777-5p, hsa-miR-4659b-3p, hsa-miR-1322, hsa-miR-100-5p, hsa-miR-376a-3p, hsa-miR-330-3p, hsa-miR-518e-5p, hsa-miR-196a-5p, hsa-miR-4717-5p, hsa-miR-4769-5p, hsa-miR-5571-5p, hsa-miR-5196-5p, hsa-miR-493-5p, hsa-miR-205-5p, hsa-miR-6133, hsa-miR-432-3p, hsa-miR-6499-3p,
hsa-miR-1910-5p, hsa-miR-6882-5p, hsa-miR-450a-2-3p, hsa-miR-4307, hsa-miR-6868-3p, hsa-miR-15a-5p, hsa-miR-5187-5p, hsa-miR-607, hsa-miR-1911-3p, hsa-miR-490-5p, hsa-miR-3167, hsa-miR-196b-5p, hsa-miR-6842-3p, hsa-let-7c-3p, hsa-miR-142-5p, hsa-miR-3189-5p, hsa-miR-574-5p, hsa-let-7a-2-3p, hsa-miR-6787-3p, hsa-miR-520g-3p, hsa-miR-8076, hsa-miR-3943, hsa-miR-3135b, hsa-miR-6753-5p, hsa-miR-6757-3p,
hsa-miR-6879-3p, hsa-miR-133a-3p, hsa-miR-1281, hsa-miR-6826-3p, hsa-miR-570-3p, hsa-miR-548aj-5p, hsa-miR-587, hsa-miR-3922-5p, hsa-miR-6791-3p, hsa-miR-4260, hsa-miR-6811-3p, hsa-miR-4763-3p, hsa-miR-548aq-5p, hsa-miR-1262, hsa-miR-3660, hsa-miR-7856-5p, hsa-miR-8082, hsa-miR-4472, hsa-miR-6758-5p, hsa-miR-626, hsa-miR-6732-3p, hsa-miR-4646-3p, hsa-miR-634, hsa-miR-3609, hsa-miR-6832-5p,
hsa-miR-508-3p, hsa-miR-6790-3p, hsa-miR-548au-3p, hsa-miR-30c-2-3p, hsa-miR-3658, hsa-miR-548ab, hsa-miR-4758-3p, hsa-miR-146a-5p, hsa-miR-519b-5p, hsa-miR-548b-5p, hsa-miR-548bb-3p, hsa-miR-6856-3p, hsa-miR-4716-3p, hsa-miR-3973, hsa-miR-4789-5p, hsa-miR-1233-5p, hsa-miR-8072, hsa-miR-155-5p, hsa-miR-99a-5p, hsa-miR-3156-5p, hsa-miR-509-5p, hsa-miR-6807-5p, hsa-miR-939-5p, hsa-miR-4436b-5p, hsa-miR-152-3p,
hsa-miR-3666, hsa-miR-92b-5p, hsa-miR-6836-5p, hsa-miR-5683, hsa-miR-411-5p, hsa-miR-505-5p, hsa-miR-23c, hsa-miR-6088, hsa-miR-4642, hsa-miR-6876-3p, hsa-miR-5006-3p, hsa-miR-521, hsa-miR-195-5p, hsa-miR-5196-3p, hsa-miR-29a-3p, hsa-miR-210-3p, hsa-miR-6738-3p, hsa-miR-323a-5p, hsa-miR-3937, hsa-miR-488-5p, hsa-miR-548s, hsa-miR-502-5p, hsa-miR-7112-3p, hsa-miR-29b-2-5p, hsa-miR-33a-5p,
hsa-miR-6738-5p, hsa-miR-4760-5p, hsa-miR-365a-3p, hsa-miR-146b-5p, hsa-miR-92a-2-5p, hsa-miR-9-5p, hsa-miR-1296-5p, hsa-miR-32-5p, hsa-miR-301a-3p, hsa-miR-8485, hsa-miR-4519, hsa-miR-92a-3p, hsa-miR-548ba, hsa-miR-126-3p, hsa-miR-7843-5p, hsa-miR-5702, hsa-miR-520a-5p, hsa-miR-33a-3p, hsa-miR-5698, hsa-miR-3616-3p, hsa-miR-134-3p, hsa-miR-4533, hsa-miR-4296, hsa-miR-455-3p, hsa-miR-6128,
hsa-miR-509-3p, hsa-miR-937-5p, hsa-miR-874-3p, hsa-miR-4736, hsa-miR-520g-5p, hsa-miR-412-3p, hsa-miR-6719-3p, hsa-miR-548ah-3p, hsa-miR-6797-5p, hsa-miR-6847-3p, hsa-miR-2355-3p, hsa-miR-4650-5p, hsa-miR-4755-3p, hsa-miR-548ar-5p, hsa-miR-518f-5p, hsa-miR-877-3p, hsa-miR-4695-5p, hsa-miR-1185-2-3p, hsa-miR-3671, hsa-miR-6720-5p, hsa-miR-98-5p, hsa-miR-4453, hsa-miR-3944-5p, hsa-miR-625-5p, hsa-miR-136-3p,
hsa-miR-5787, hsa-miR-218-5p, hsa-miR-3160-5p, hsa-miR-586, hsa-miR-6889-5p, hsa-miR-6871-3p, hsa-miR-132-3p, hsa-miR-654-5p, hsa-miR-3664-3p, hsa-miR-6884-5p, hsa-miR-4478, hsa-let-7i-3p, hsa-miR-4644, hsa-miR-3180-5p, hsa-miR-511-3p, hsa-miR-6780a-5p, hsa-miR-7111-5p, hsa-miR-300, hsa-miR-6771-3p, hsa-miR-340-3p, hsa-miR-7151-3p, hsa-miR-548a-5p, hsa-miR-433-5p, hsa-miR-6090, hsa-miR-6776-5p,
hsa-miR-2682-5p, hsa-miR-3142, hsa-miR-4524b-3p, hsa-miR-548aa, hsa-miR-520e-3p, hsa-miR-149-3p, hsa-miR-4778-5p, hsa-miR-570-5p, hsa-miR-329-5p, hsa-miR-6744-3p, hsa-miR-765, hsa-miR-190a-5p, hsa-miR-6734-3p, hsa-miR-1343-5p, hsa-miR-6892-3p, hsa-miR-7845-5p, hsa-miR-6819-3p, hsa-miR-935, hsa-miR-6870-5p, hsa-miR-3924, hsa-miR-6512-3p, hsa-miR-4718, hsa-miR-498-5p, hsa-miR-377-5p, hsa-miR-216a-5p,
hsa-miR-10b-5p, hsa-miR-6836-3p, hsa-miR-5186, hsa-miR-4264, hsa-miR-3189-3p, hsa-miR-6787-5p, hsa-miR-548o-5p, hsa-miR-217-5p, hsa-miR-6516-5p, hsa-miR-653-5p, hsa-miR-651-5p, hsa-miR-4714-3p, hsa-miR-378a-5p, hsa-miR-4753-3p, hsa-miR-9-3p, hsa-miR-6878-5p, hsa-miR-4684-3p, hsa-miR-4685-3p, hsa-miR-5193, hsa-miR-8061, hsa-miR-548j-3p, hsa-miR-371a-3p, hsa-miR-203b-3p, hsa-miR-6841-3p, hsa-miR-215-3p,
hsa-miR-1537-5p, hsa-miR-6769b-3p, hsa-miR-1273h-5p, hsa-miR-3196, hsa-miR-3919, hsa-miR-513a-3p, hsa-miR-5586-5p, hsa-miR-6829-3p, hsa-miR-3679-3p, hsa-miR-329-3p, hsa-miR-4701-5p, hsa-miR-548n, hsa-miR-4742-3p, hsa-miR-4691-3p, hsa-miR-5094, hsa-miR-516b-5p, hsa-miR-7107-5p, hsa-miR-4659a-5p, hsa-miR-2116-3p, hsa-miR-3667-3p, hsa-miR-130b-5p, hsa-miR-320b, hsa-miR-320a-3p, hsa-miR-6749-3p, hsa-miR-96-5p,
hsa-miR-4777-5p, hsa-miR-4672, hsa-miR-4295, hsa-miR-203a-3p, hsa-miR-4477a, hsa-miR-4714-5p, hsa-miR-6130, hsa-miR-4262, hsa-miR-106b-5p, hsa-miR-5692c, hsa-miR-223-5p, hsa-miR-4748, hsa-miR-548l, hsa-miR-3156-3p, hsa-miR-4778-3p, hsa-miR-517-5p, hsa-miR-603, hsa-miR-5682, hsa-miR-6795-5p, hsa-miR-890, hsa-miR-339-5p, hsa-miR-3680-3p, hsa-miR-1207-5p, hsa-miR-4654, hsa-miR-340-5p,
hsa-miR-5192, hsa-miR-320d, hsa-miR-5010-3p, hsa-miR-3975, hsa-miR-4757-5p, hsa-miR-4776-3p, hsa-miR-3180-3p, hsa-miR-941, hsa-miR-2467-3p, hsa-miR-3655, hsa-miR-548as-5p, hsa-miR-6513-5p, hsa-miR-548ar-3p, hsa-miR-550b-2-5p, hsa-miR-8075, hsa-miR-3611, hsa-miR-613, hsa-miR-548y, hsa-miR-181c-5p, hsa-miR-182-5p, hsa-miR-378a-3p, hsa-miR-30d-5p, hsa-miR-4287, hsa-miR-5011-5p, hsa-miR-5700,
hsa-miR-1252-3p, hsa-miR-3927-3p, hsa-miR-4511, hsa-miR-4486, hsa-miR-19a-5p, hsa-miR-6771-5p, hsa-miR-1180-3p, hsa-miR-5586-3p, hsa-miR-192-5p, hsa-miR-548h-3p, hsa-miR-3646, hsa-miR-5692b, hsa-miR-7-2-3p, hsa-miR-6778-5p, hsa-miR-6846-5p, hsa-miR-190a-3p, hsa-miR-3614-5p, hsa-miR-4705, hsa-miR-3188, hsa-miR-548aw, hsa-miR-449b-5p, hsa-miR-4684-5p, hsa-miR-130b-3p, hsa-miR-579-3p, hsa-miR-221-5p,
hsa-miR-661, hsa-miR-548x-5p, hsa-miR-302c-3p, hsa-miR-548ap-3p, hsa-miR-7851-3p, hsa-miR-3972, hsa-miR-6834-5p, hsa-miR-4999-5p, hsa-miR-6804-5p, hsa-miR-3128, hsa-miR-510-5p, hsa-miR-454-3p, hsa-miR-6132, hsa-miR-4784, hsa-miR-6798-5p, hsa-miR-4316, hsa-miR-548a-3p, hsa-miR-4793-5p, hsa-miR-760, hsa-miR-214-5p, hsa-miR-1915-5p, hsa-miR-19b-2-5p, hsa-miR-6816-5p, hsa-miR-197-3p, hsa-miR-541-3p,
hsa-miR-3650, hsa-miR-671-5p, hsa-miR-4464, hsa-miR-409-5p, hsa-miR-143-3p, hsa-miR-4540, hsa-miR-4706, hsa-miR-5089-5p, hsa-miR-3617-5p, hsa-miR-6736-5p, hsa-miR-506-3p, hsa-miR-4480, hsa-miR-4762-5p, hsa-miR-6752-3p, hsa-miR-4723-3p, hsa-miR-6852-3p, hsa-miR-21-5p, hsa-miR-296-3p, hsa-miR-3912-3p, hsa-miR-2467-5p, hsa-miR-3622a-3p, hsa-miR-4747-5p, hsa-miR-1246, hsa-miR-4633-5p, hsa-miR-6828-5p,
hsa-miR-4697-5p, hsa-miR-6509-5p, hsa-miR-4257, hsa-miR-663a, hsa-miR-519e-5p, hsa-miR-548ac, hsa-miR-943, hsa-miR-6124, hsa-miR-708-3p, hsa-miR-1284, hsa-miR-615-3p, hsa-miR-6773-3p, hsa-miR-6795-3p, hsa-miR-203a-5p, hsa-miR-873-3p, hsa-miR-605-5p, hsa-miR-4318, hsa-miR-4310, hsa-miR-513c-3p, hsa-miR-6821-5p, hsa-miR-1324, hsa-miR-449a, hsa-miR-129-5p, hsa-miR-3130-3p, hsa-miR-27b-3p,
hsa-miR-5194, hsa-miR-4789-3p, hsa-miR-3685, hsa-miR-1249-5p, hsa-miR-373-5p, hsa-miR-6875-5p, hsa-miR-1913, hsa-miR-1185-1-3p, hsa-miR-6870-3p, hsa-miR-150-5p, hsa-miR-3155b, hsa-miR-6722-3p, hsa-miR-520c-5p, hsa-miR-4688, hsa-miR-1208, hsa-miR-4306, hsa-miR-1245b-5p, hsa-miR-548t-3p, hsa-miR-4797-5p, hsa-miR-449c-5p, hsa-miR-7154-3p, hsa-miR-3184-5p, hsa-miR-500b-3p, hsa-miR-409-3p, hsa-miR-512-3p,
hsa-miR-6515-5p, hsa-miR-212-5p, hsa-miR-4783-5p, hsa-miR-5581-3p, hsa-miR-297, hsa-miR-1266-5p, hsa-miR-4770, hsa-miR-1909-3p, hsa-miR-548bb-5p, hsa-miR-486-3p, hsa-miR-940, hsa-miR-99b-5p, hsa-miR-181d-5p, hsa-miR-4505, hsa-miR-122-5p, hsa-miR-29b-3p, hsa-miR-4514, hsa-miR-1303, hsa-miR-1972, hsa-miR-3187-3p, hsa-miR-509-3-5p, hsa-miR-676-5p, hsa-miR-221-3p, hsa-miR-6779-3p, hsa-miR-7153-5p,
hsa-miR-4753-5p, hsa-miR-495-5p, hsa-miR-3689d, hsa-miR-18a-5p, hsa-miR-4709-3p, hsa-miR-1268b, hsa-miR-4280, hsa-miR-4322, hsa-miR-6129, hsa-miR-362-3p, hsa-miR-106a-3p, hsa-miR-4773, hsa-miR-5582-3p, hsa-miR-7850-5p, hsa-miR-508-5p, hsa-miR-4791, hsa-miR-5695, hsa-miR-4710, hsa-miR-298, hsa-miR-181a-2-3p, hsa-miR-326, hsa-miR-519c-5p, hsa-miR-3150b-3p, hsa-miR-200c-3p, hsa-miR-137-3p,
hsa-miR-1299, hsa-miR-6728-5p, hsa-miR-4421, hsa-miR-3606-3p, hsa-miR-4446-5p, hsa-miR-3201, hsa-miR-544a, hsa-miR-6808-5p, hsa-miR-3677-5p, hsa-miR-548z, hsa-miR-1976, hsa-miR-518d-5p, hsa-miR-5197-5p, hsa-miR-548f-5p, hsa-miR-6823-5p, hsa-miR-589-3p, hsa-miR-143-5p, hsa-miR-4660, hsa-miR-3136-5p, hsa-miR-1250-5p, hsa-miR-433-3p, hsa-miR-7854-3p, hsa-miR-4772-3p, hsa-miR-6766-3p, hsa-miR-5009-3p,
hsa-miR-557, hsa-miR-8052, hsa-miR-6877-3p, hsa-miR-548c-5p, hsa-miR-1237-5p, hsa-miR-564, hsa-miR-3180, hsa-miR-548g-5p, hsa-miR-502-3p, hsa-miR-6821-3p, hsa-miR-3622b-5p, hsa-miR-6505-5p, hsa-miR-5703, hsa-miR-93-3p, hsa-miR-1914-3p, hsa-miR-26a-5p, hsa-miR-128-3p, hsa-miR-5697, hsa-miR-6507-3p, hsa-miR-4301, hsa-miR-6760-3p, hsa-miR-548ao-3p, hsa-miR-6751-5p, hsa-miR-6747-3p, hsa-miR-3176,
hsa-miR-3529-3p, hsa-miR-4731-5p, hsa-miR-99b-3p, hsa-miR-23a-3p, hsa-miR-548f-3p, hsa-miR-526a-5p, hsa-miR-6867-5p, hsa-miR-6073, hsa-miR-4735-3p, hsa-miR-548ay-5p, hsa-miR-16-5p, hsa-miR-524-3p, hsa-miR-466, hsa-miR-3960, hsa-miR-6127, hsa-miR-34b-3p, hsa-miR-6827-3p, hsa-miR-6845-3p, hsa-miR-3065-3p, hsa-miR-1301-3p, hsa-miR-6809-3p, hsa-miR-320c, hsa-miR-5701, hsa-miR-410-3p, hsa-miR-519d-5p,
hsa-miR-1268a, hsa-miR-3129-5p, hsa-miR-4659a-3p, hsa-miR-548i, hsa-miR-193b-3p, hsa-miR-548am-5p, hsa-miR-6873-3p, hsa-miR-6729-5p, hsa-miR-6780b-5p, hsa-miR-5589-3p, hsa-miR-6134, hsa-miR-5681a, hsa-miR-107, hsa-miR-371a-5p, hsa-miR-6506-5p, hsa-miR-3190-5p, hsa-miR-6801-3p, hsa-miR-5010-5p, hsa-miR-548x-3p, hsa-miR-522-5p, hsa-miR-523-5p, hsa-miR-4668-5p, hsa-miR-92b-3p, hsa-miR-3177-3p, hsa-miR-548ad-5p,
hsa-miR-4648, hsa-miR-184, hsa-miR-30e-5p, hsa-miR-4294, hsa-miR-369-3p, hsa-miR-548ai, hsa-miR-103a-3p, hsa-miR-629-3p, hsa-miR-4783-3p, hsa-miR-7158-3p, hsa-miR-379-3p, hsa-miR-3155a, hsa-miR-187-3p, hsa-miR-7111-3p, hsa-miR-4793-3p, hsa-miR-4439, hsa-miR-6833-3p, hsa-miR-3689a-3p, hsa-miR-18a-3p, hsa-miR-8087, hsa-miR-365b-5p, hsa-miR-6881-3p, hsa-let-7f-5p, hsa-miR-4251, hsa-miR-5696,
hsa-miR-5089-3p, hsa-miR-6876-5p, hsa-miR-1468-3p, hsa-miR-6727-3p, hsa-miR-367-3p, hsa-miR-8055, hsa-miR-532-3p, hsa-miR-4699-5p, hsa-miR-6847-5p, hsa-miR-6077, hsa-miR-5195-3p, hsa-miR-744-3p, hsa-miR-191-3p, hsa-miR-4707-3p, hsa-miR-145-5p, hsa-miR-6880-5p, hsa-miR-548aq-3p, hsa-miR-3194-5p, hsa-miR-6511a-5p, hsa-miR-6788-5p, hsa-miR-383-3p, hsa-miR-6883-3p, hsa-miR-5681b, hsa-miR-548h-5p, hsa-miR-922,
hsa-miR-6742-3p, hsa-let-7b-5p, hsa-miR-4516, hsa-miR-3122, hsa-miR-616-5p, hsa-miR-3978, hsa-miR-590-3p, hsa-miR-7-5p, hsa-miR-548b-3p, hsa-miR-4488, hsa-miR-767-5p, hsa-miR-4680-5p, hsa-miR-525-3p, hsa-miR-548c-3p, hsa-miR-507, hsa-miR-6084, hsa-miR-3183, hsa-miR-3185, hsa-miR-3682-5p, hsa-miR-6886-3p, hsa-miR-7703, hsa-miR-4455, hsa-miR-652-3p, hsa-miR-1205, hsa-miR-124-3p,
hsa-miR-4803, hsa-let-7c-5p, hsa-miR-4749-5p, hsa-miR-6799-3p, hsa-miR-6765-5p, hsa-miR-302f, hsa-miR-4282, hsa-miR-6780a-3p, hsa-miR-585-3p, hsa-miR-4756-3p, hsa-miR-30a-5p, hsa-miR-1290, hsa-miR-6799-5p, hsa-miR-382-5p, hsa-miR-944, hsa-miR-876-5p, hsa-miR-1234-3p, hsa-miR-6792-5p, hsa-miR-4662a-3p, hsa-miR-4436b-3p, hsa-miR-149-5p, hsa-miR-423-5p, hsa-miR-3622b-3p, hsa-miR-548j-5p, hsa-miR-6514-3p,
hsa-miR-7847-3p, hsa-miR-384, hsa-miR-331-5p, hsa-miR-4447, hsa-miR-675-5p, hsa-miR-138-5p, hsa-miR-122b-3p, hsa-miR-4696, hsa-miR-4722-3p, hsa-miR-6875-3p, hsa-miR-7109-5p, hsa-miR-4508, hsa-miR-7156-3p, hsa-miR-942-5p, hsa-miR-6878-3p, hsa-miR-875-3p, hsa-miR-548e-3p, hsa-miR-302e, hsa-miR-500a-5p, hsa-miR-4704-5p, hsa-miR-4445-5p, hsa-miR-548k, hsa-miR-3689b-3p, hsa-miR-4434, hsa-miR-6785-5p,
hsa-miR-501-5p, hsa-miR-3691-3p, hsa-miR-4423-5p, hsa-miR-4635, hsa-miR-361-5p, hsa-miR-196a-3p, hsa-miR-376b-3p, hsa-miR-6754-5p, hsa-miR-548w, hsa-miR-660-3p, hsa-miR-30b-5p, hsa-miR-4724-5p, hsa-miR-8063, hsa-miR-891b, hsa-miR-4265, hsa-miR-548au-5p, hsa-miR-448, hsa-miR-3672, hsa-miR-744-5p, hsa-miR-676-3p, hsa-miR-6849-3p, hsa-miR-6803-5p, hsa-miR-504-3p, hsa-miR-127-5p, hsa-miR-4539,
hsa-miR-4701-3p, hsa-miR-7106-5p, hsa-miR-34a-5p, hsa-miR-5003-3p, hsa-miR-148a-5p, hsa-miR-190b-5p, hsa-miR-324-3p, hsa-miR-6835-3p, hsa-let-7f-2-3p, hsa-miR-6772-5p, hsa-miR-372-5p, hsa-miR-4725-3p, hsa-miR-6831-5p, hsa-miR-6832-3p, hsa-miR-4518, hsa-miR-215-5p, hsa-miR-4649-3p, hsa-miR-6507-5p, hsa-miR-4324, hsa-miR-1202, hsa-miR-520c-3p, hsa-miR-3665, hsa-miR-3162-3p, hsa-miR-6794-5p, hsa-miR-3190-3p,
hsa-miR-211-3p, hsa-miR-1288-5p, hsa-miR-4766-5p, hsa-miR-5189-3p, hsa-miR-4325, hsa-miR-494-3p, hsa-miR-1228-3p, hsa-miR-146a-3p, hsa-miR-4746-3p, hsa-miR-6827-5p, hsa-miR-4728-3p, hsa-miR-222-3p, hsa-miR-4252, hsa-miR-4692, hsa-miR-302c-5p, hsa-miR-4510, hsa-miR-6734-5p, hsa-miR-185-5p, hsa-miR-1276, hsa-miR-6872-3p, hsa-miR-144-3p, hsa-miR-17-3p, hsa-miR-19b-1-5p, hsa-miR-6783-5p, hsa-miR-6848-3p,
hsa-miR-1-3p, hsa-miR-5047, hsa-miR-6810-3p, hsa-miR-5699-3p, hsa-miR-3148, hsa-miR-1253, hsa-miR-6851-5p, hsa-miR-1248, hsa-miR-204-5p, hsa-miR-4253, hsa-miR-5706, hsa-miR-6086, hsa-miR-1305, hsa-miR-6890-3p, hsa-miR-593-5p, hsa-miR-3123, hsa-miR-3171, hsa-miR-1908-5p, hsa-miR-8073, hsa-miR-6760-5p, hsa-miR-4448, hsa-miR-6504-3p, hsa-miR-4711-5p, hsa-miR-4659b-5p, hsa-miR-155-3p,
hsa-miR-5190, hsa-miR-887-5p, hsa-miR-4668-3p, hsa-miR-525-5p, hsa-miR-432-5p, hsa-miR-3925-5p, hsa-miR-6730-3p, hsa-miR-515-5p, hsa-miR-769-3p, hsa-miR-6501-5p, hsa-miR-1225-3p, hsa-miR-30c-5p, hsa-miR-93-5p, hsa-miR-148a-3p, hsa-miR-3199, hsa-miR-576-3p, hsa-miR-194-3p, hsa-miR-381-3p, hsa-miR-548ag, hsa-miR-431-5p, hsa-miR-302b-3p, hsa-miR-3682-3p, hsa-miR-324-5p, hsa-miR-136-5p, hsa-miR-219a-5p,
hsa-miR-4699-3p, hsa-miR-1261, hsa-miR-664a-3p, hsa-miR-1250-3p, hsa-miR-4782-3p, hsa-miR-6074, hsa-miR-665, hsa-miR-375-3p, hsa-miR-125a-3p, hsa-miR-513b-3p, hsa-miR-4438, hsa-miR-4723-5p, hsa-miR-183-5p, hsa-miR-4476, hsa-miR-1277-5p, hsa-miR-5004-5p, hsa-miR-8054, hsa-miR-1289, hsa-miR-4632-5p, hsa-miR-3929, hsa-miR-4522, hsa-miR-4796-3p, hsa-miR-186-3p, hsa-miR-454-5p, hsa-miR-21-3p,
hsa-miR-647, hsa-miR-101-3p, hsa-miR-4276, hsa-miR-657, hsa-miR-718, hsa-miR-6848-5p, hsa-miR-371b-5p, hsa-miR-3913-5p, hsa-miR-211-5p, hsa-miR-519d-3p, hsa-miR-5580-3p, hsa-miR-7-1-3p, hsa-miR-18b-5p, hsa-miR-450b-5p, hsa-miR-6131, hsa-miR-34b-5p, hsa-miR-365a-5p, hsa-miR-484, hsa-miR-342-3p, hsa-miR-4665-5p, hsa-miR-759, hsa-miR-4304, hsa-miR-483-3p, hsa-miR-7157-5p, hsa-miR-4497,
hsa-miR-3940-3p, hsa-miR-3692-3p, hsa-miR-6833-5p, hsa-miR-4656, hsa-miR-3613-3p, hsa-miR-877-5p, hsa-miR-597-3p, hsa-miR-4524a-3p, hsa-miR-5197-3p, hsa-miR-4698, hsa-miR-148b-3p, hsa-miR-4768-3p, hsa-miR-199b-3p, hsa-miR-423-3p, hsa-miR-520d-3p, hsa-miR-4695-3p, hsa-miR-141-5p, hsa-miR-548ap-5p, hsa-miR-548am-3p, hsa-miR-1197, hsa-miR-589-5p, hsa-miR-548aj-3p, hsa-miR-4671-3p, hsa-miR-6879-5p, hsa-miR-491-3p,
hsa-miR-3652, hsa-miR-130a-5p, hsa-miR-5589-5p, hsa-miR-3911, hsa-miR-1295a, hsa-miR-1251-3p, hsa-miR-30b-3p, hsa-miR-33b-5p, hsa-miR-5590-3p, hsa-miR-6818-5p, hsa-miR-17-5p, hsa-miR-623, hsa-miR-526b-3p, hsa-miR-1827, hsa-miR-6778-3p, hsa-miR-4719, hsa-miR-23b-3p, hsa-miR-192-3p, hsa-miR-3173-5p, hsa-miR-6807-3p, hsa-miR-4678, hsa-miR-6864-3p, hsa-miR-3663-5p, hsa-miR-4643, hsa-miR-598-3p,
hsa-miR-493-3p, hsa-miR-1275, hsa-miR-641, hsa-miR-25-3p, hsa-miR-3941, hsa-miR-6893-5p, hsa-miR-6887-5p, hsa-miR-206, hsa-miR-19a-3p, hsa-miR-147a, hsa-miR-4328, hsa-miR-6825-5p, hsa-miR-4466, hsa-miR-106a-5p, hsa-miR-185-3p, hsa-miR-539-5p, hsa-miR-186-5p, hsa-miR-3686, hsa-miR-6838-3p, hsa-miR-4418, hsa-miR-6843-3p, hsa-miR-548az-3p, hsa-miR-181b-5p, hsa-miR-617, hsa-miR-485-5p,
hsa-miR-188-3p, hsa-miR-4526, hsa-miR-6888-5p, hsa-miR-548an, hsa-miR-627-3p, hsa-miR-559, hsa-miR-4286, hsa-miR-1911-5p, hsa-miR-888-3p, hsa-miR-3926, hsa-miR-520b-3p, hsa-miR-199a-3p, hsa-miR-4274, hsa-miR-1279, hsa-miR-6817-3p, hsa-miR-548d-3p, hsa-miR-6813-3p, hsa-miR-6862-5p, hsa-miR-548ae-5p, hsa-miR-301b-3p, hsa-miR-6885-3p, hsa-miR-328-3p, hsa-miR-22-3p, hsa-miR-6856-5p, hsa-miR-4271,
hsa-miR-4802-3p, hsa-miR-3126-5p, hsa-miR-4538, hsa-miR-501-3p, hsa-miR-4284, hsa-miR-1200, hsa-miR-20a-5p, hsa-miR-4728-5p, hsa-miR-520h, hsa-miR-574-3p, hsa-miR-644a, hsa-miR-548av-5p, hsa-miR-4530, hsa-miR-548ah-5p, hsa-miR-9500, hsa-miR-450a-1-3p, hsa-miR-4693-3p, hsa-miR-766-3p, hsa-miR-6873-5p, hsa-miR-373-3p, hsa-miR-578, hsa-miR-372-3p, hsa-miR-2277-3p, hsa-miR-26b-5p, hsa-miR-4729,
hsa-miR-3659, hsa-miR-544b, hsa-miR-585-5p, hsa-miR-505-3p, hsa-miR-152-5p, hsa-miR-4639-5p, hsa-miR-10a-5p, hsa-miR-411-3p, hsa-miR-1257, hsa-miR-548ae-3p, hsa-miR-5572, hsa-miR-7110-3p, hsa-miR-7977, hsa-miR-4755-5p, hsa-miR-654-3p, hsa-miR-4441, hsa-miR-6779-5p, hsa-miR-548d-5p, hsa-miR-4428, hsa-miR-3689c, hsa-miR-5006-5p, hsa-miR-567, hsa-miR-4433a-3p, hsa-miR-1227-3p, hsa-miR-1910-3p,
hsa-miR-5088-3p, hsa-miR-130a-3p, hsa-miR-1304-3p, hsa-miR-6721-5p, hsa-miR-3157-3p, hsa-miR-6735-5p, hsa-miR-4433b-5p, hsa-miR-4289, hsa-miR-1307-3p, hsa-miR-4423-3p, hsa-miR-4782-5p, hsa-miR-4311, hsa-miR-636, hsa-miR-335-5p, hsa-miR-4715-3p, hsa-miR-6736-3p, hsa-miR-3124-3p, hsa-miR-374c-5p, hsa-miR-670-5p, hsa-miR-1304-5p, hsa-miR-588, hsa-miR-302a-3p, hsa-miR-4761-5p, hsa-miR-4649-5p, hsa-miR-223-3p,
hsa-miR-374a-5p, hsa-miR-34c-5p, hsa-miR-6883-5p, hsa-miR-4433b-3p, hsa-miR-182-3p, hsa-miR-6793-3p, hsa-miR-6786-3p, hsa-miR-6887-3p, hsa-miR-8068, hsa-miR-3909, hsa-miR-4270, hsa-miR-6510-3p, hsa-miR-3163, hsa-miR-5699-5p, hsa-miR-7114-5p, hsa-miR-4534, hsa-miR-548ak, hsa-miR-142-3p, hsa-miR-4733-3p, hsa-miR-621, hsa-miR-382-3p
